Organism: Homo sapiens
Source: CellMarker 2.0
Tissue: Breast
Condition: Breast Cancer

Marker genes (1):
- CD68 (CD68 molecule): experiment (PMID 31091437)

Cell type: Pan-macrophage, Breast, Breast Cancer
Papers: Integrin-Mediated Macrophage Adhesion Promotes Lymphovascular Dissemination in Breast Cancer. Cell reports 2019 (PMID 31091437)
